GO term: post-translational protein targeting to membrane, translocation
Species: Canis lupus familiaris
Database: Gene Ontology annotations
Description: The process in which a protein translocates through the ER membrane posttranslationally.
Identifier: GO:0031204
Synonyms: posttranslational protein membrane targeting, translocation; posttranslational protein targeting to membrane, translocation; protein translocation during posttranslational protein targeting to membrane
Parent terms: is a intracellular protein transmembrane transport; part of post-translational protein targeting to endoplasmic reticulum membrane
Aspect: biological process
Evidence codes: IBA biological aspect of ancestor; IEA electronic annotation; ISS sequence or structural similarity

Genes annotated directly (5):
- A0A8I3QGS6: involved in, IBA; IEA
- SEC63 (SEC63 homolog, protein translocation regulator): involved in, IEA; ISS
- HSPA5 (heat shock protein family A (Hsp70) member 5): involved in, IEA
- SEC61A1 (SEC61 translocon subunit alpha 1): involved in, IBA; IEA
- SEC62 (SEC62 homolog, preprotein translocation factor): involved in, IBA; IEA; ISS

Genes annotated directly: involved in, IBA (4):
SEC61B, SEC61G, SEC61A2, LOC119881676
